Organism: Rattus norvegicus
Source: NCI-Nature Pathway Interaction Database, Enrichment Map gene sets
Note: members projected from human orthologs

Genes (30):
Nfkbia Dlgap5 Brca1 Ndel1 Ran Prkaca Arhgef7 Cdc25b Pak1 Oaz1 Tacc1 Akt1 Aurka Ckap5 Rasa1 Cenpa Aurkb Gadd45a Git1 Tpx2 Mdm2 Ppp2r5d Gsk3b Tp53 Tdrd7
Tacc3 Fzr1 Cpeb1 Aurkaip1 Ajuba

Pathway: Aurora A signaling
